Mycobacterium tuberculosis H37Rv: curated Gene Ontology annotations (part 5 of 12)
Source: UniProt-GOA
Evidence codes: EXP inferred from experiment; HDA high-throughput direct assay; HEP high-throughput expression pattern; IC inferred by curator; IDA direct assay; IEP expression pattern; IGC genomic context; IGI genetic interaction; IMP mutant phenotype; IPI physical interaction; ISS sequence or structural similarity; NAS non-traceable author statement; TAS traceable author statement

protein binding (molecular function, GO:0005515)
- mazE7 (Antitoxin MazE7): enables, IPI with UniProtKB:P0CL62 PMID:19016878
- folP2: enables, IPI with UniProtKB:P9WNC9 PMID:18680522
- accE5: enables, IPI with UniProtKB:P9WQH7 PMID:16385038
- eccE1 (ESX-1 secretion system protein EccE1): enables, IPI with UniProtKB:P9WJD5 PMID:16135231
- rpfB (Resuscitation-promoting factor RpfB): enables, IPI with UniProtKB:O53168 PMID:17919286
- desA2: enables, IPI with UniProtKB:P9WNZ5 PMID:15929999
- prcB: enables, IPI with UniProtKB:P9WHU1 PMID:16468985; enables, IPI with UniProtKB:P9WHU1 PMID:19759536; enables, IPI with UniProtKB:P9WHU1 PMID:20461058
- Rv2275: enables, IPI with UniProtKB:P9WPF9 PMID:20852636
- pafA: enables, IPI with UniProtKB:P9WHN5 PMID:19448618
- accD4: enables, IPI with UniProtKB:P9WQH7 PMID:15632194; enables, IPI with UniProtKB:P9WQH9 PMID:15632194
- purN: enables, IPI with UniProtKB:P9WHM5 PMID:19394344
- katG: enables, IPI with UniProtKB:P9WIE5 PMID:9395452; enables, IPI with UniProtKB:P9WIE5 PMID:15231843; enables, IPI with UniProtKB:P9WIE5 PMID:9006925
- ppk: enables, IPI with UniProtKB:P9WHV9 PMID:17630969
- argC: enables, IPI with UniProtKB:P9WPZ9 PMID:17316682
- prcA: enables, IPI with UniProtKB:P9WHT9 PMID:16468985; enables, IPI with UniProtKB:P9WHT9 PMID:19759536; enables, IPI with UniProtKB:P9WHT9 PMID:20461058
- glmU: enables, IPI with UniProtKB:P10145 PMID:26829648
- tcrY: enables, IPI with UniProtKB:O69730 PMID:19962420
- mpa: enables, IPI with UniProtKB:P9WHN5 PMID:19607839; enables, IPI with UniProtKB:P9WHN5 PMID:19761766; enables, IPI with UniProtKB:P9WHN5 PMID:18832610
- Rv0925c (NADPH-dependent FMN reductase-like domain-containing protein): enables, IPI with UniProtKB:Q80XK6 PMID:29165646
- obg: enables, IPI with UniProtKB:P9WGX7 PMID:21352546
- aceE: enables, IPI with UniProtKB:P9WIS7 PMID:16045627
- kasA: enables, IPI with UniProtKB:P9WNG5 PMID:16213523; enables, IPI with UniProtKB:P9WPB1 PMID:16213523; enables, IPI with UniProtKB:P9WNG3 PMID:15554959
- ahpE: enables, IPI with UniProtKB:P9WIE3 PMID:15701515
- mbtB: enables, IPI with UniProtKB:O33336 PMID:9831524
- espC (ESX-1 secretion-associated protein EspC): enables, IPI with UniProtKB:P9WPH9 PMID:19682254
- hspR (HTH merR-type domain-containing protein): enables, IPI with UniProtKB:P71814 PMID:30962357
- panC: enables, IPI with UniProtKB:P9WIL5 PMID:11669627; enables, IPI with UniProtKB:P9WIL5 PMID:12717031
- tpx: enables, IPI with UniProtKB:P9WG35 PMID:16682410; enables, IPI with UniProtKB:P9WG35 PMID:16884737
- pup: enables, IPI with UniProtKB:P9WQN5 PMID:18832610; enables, IPI with UniProtKB:P9WQN5 PMID:19607839; enables, IPI with UniProtKB:P9WQN5 PMID:19761766
- OprA (Osmosensory protein A): enables, IPI with UniProtKB:P9WGI3 PMID:16263329; enables, IPI with UniProtKB:P71937 PMID:16263329; enables, IPI with UniProtKB:P71937 PMID:17411339
- thrC (Threonine synthase): enables, IPI with UniProtKB:P9WG59 PMID:18621388
- hbhA: enables, IPI with UniProtKB:P9WIP9 PMID:18441065; enables, IPI with UniProtKB:P01024 PMID:11705926; enables, IPI with UniProtKB:P68133 PMID:18835984
- mtcA1: enables, IPI with UniProtKB:P9WPJ7 PMID:15753099
- recA: enables, IPI with UniProtKB:P9WMQ1 PMID:20455546; enables, IPI with UniProtKB:P9WQK7 PMID:20455546
- Rv0948c: enables, IPI with UniProtKB:O53512 PMID:19851019; enables, IPI with UniProtKB:O53512 PMID:19556970
- cmtR: enables, IPI with UniProtKB:P9WMI9 PMID:15966722
- mazF6: enables, IPI with UniProtKB:P9WJ87 PMID:19016878; enables, IPI with UniProtKB:P9WJ87 PMID:18258191; enables, IPI with UniProtKB:P9WFC3 PMID:20876537
- rseA: enables, IPI with UniProtKB:P9WI81 PMID:20025669; enables, IPI with UniProtKB:P9WPC9 PMID:20025669; enables, IPI with UniProtKB:P9WGG7 PMID:20025669
- espD (ESX-1 secretion-associated protein EspD): enables, IPI with UniProtKB:P9WJE9 PMID:16135231; enables, IPI with UniProtKB:P9WJB9 PMID:30571761
- kdpD (Sensor protein KdpD): enables, IPI with UniProtKB:P9WK47 PMID:12581360; enables, IPI with UniProtKB:P9WGN1 PMID:12581360; enables, IPI with UniProtKB:O33192 PMID:12581360
- kgd: enables, IPI with UniProtKB:P9WJA9 PMID:19019160; enables, IPI with UniProtKB:P9WJA9 PMID:19318624
- rpiB (Ribose-5-phosphate isomerase B): enables, IPI with UniProtKB:P9WKD7 PMID:14687575
- ndkA: enables, IPI with UniProtKB:O05877 PMID:19843229
- esxG (ESAT-6-like protein EsxG): enables, IPI with UniProtKB:P9WNI9 PMID:15336430; enables, IPI with UniProtKB:P9WNK3 PMID:15336430; enables, IPI with UniProtKB:P9WNK3 PMID:14638811
- eccCb1 (ESX-1 secretion system protein EccCb1): enables, IPI with UniProtKB:P9WNK5 PMID:16844784; enables, IPI with UniProtKB:P9WNK7 PMID:11940590; enables, IPI with UniProtKB:P9WNK5 PMID:19854905
- lpqH: enables, IPI with UniProtKB:P22897 PMID:11222859; enables, IPI with UniProtKB:O60603 PMID:12594264
- accD5: enables, IPI with UniProtKB:P96886 PMID:16385038; enables, IPI with UniProtKB:O53578 PMID:15632194; enables, IPI with UniProtKB:P96890 PMID:16385038
- accD6: enables, IPI with UniProtKB:P96890 PMID:17114269
- fbpB: enables, IPI with UniProtKB:P02751 PMID:3141278; enables, IPI with UniProtKB:O00602-PRO_0000009136 PMID:27141819; enables, IPI with UniProtKB:O75636 PMID:27141819
- bpoC (Putative non-heme bromoperoxidase BpoC): enables, IPI with UniProtKB:P9WNH1 PMID:20693690
- hspX (Alpha-crystallin): enables, IPI with UniProtKB:P9WI75 PMID:20925060
- pknE (Serine/threonine-protein kinase PknE): enables, IPI with UniProtKB:P9WI77 PMID:16762364
- Rv0600c: enables, IPI with UniProtKB:O07777 PMID:19246748
- mazE6: enables, IPI with UniProtKB:P9WII3 PMID:18258191; enables, IPI with UniProtKB:P9WII3 PMID:20876537
- clpX (ATP-dependent Clp protease ATP-binding subunit ClpX): enables, IPI with UniProtKB:P9WN95 PMID:20625433
- relB (Antitoxin RelB): enables, IPI with UniProtKB:P9WF09 PMID:20498855
- hrcA (Heat-inducible transcription repressor HrcA): enables, IPI with UniProtKB:P71814 PMID:30962357
- sigH (ECF RNA polymerase sigma factor SigH): enables, IPI with UniProtKB:P9WJ69 PMID:10200974; enables, IPI with UniProtKB:P9WJ69 PMID:16298337
- cysQ: enables, IPI with UniProtKB:P9WKJ1 PMID:16325768
- pknG: enables, IPI with UniProtKB:P9WJA9 PMID:19019160; enables, IPI with UniProtKB:P9WJA9 PMID:25960409
- glbO: enables, IPI with UniProtKB:P9WN23 PMID:11796724
- desA3: enables, IPI with UniProtKB:P9WNE9 PMID:19760663; enables, IPI with UniProtKB:P9WNE9 PMID:17087501
- Rv0805: enables, IPI with UniProtKB:P9WP65 PMID:19801656; enables, IPI with UniProtKB:P9WP65 PMID:16313172
- mtcA2: enables, IPI with UniProtKB:P9WPJ9 PMID:15753099
- mazF7: enables, IPI with UniProtKB:P9WJ85 PMID:19016878
- espK (ESX-1 secretion-associated protein EspK): enables, IPI with UniProtKB:P9WJD9 PMID:17676952
- Rv1364c: enables, IPI with UniProtKB:P9WGE3 PMID:16263329; enables, IPI with UniProtKB:P9WGX7 PMID:16263329; enables, IPI with UniProtKB:P9WGI3 PMID:16263329
- alr: enables, IPI with UniProtKB:P9WQA9 PMID:15683232
- dlaT: enables, IPI with UniProtKB:P9WIS9 PMID:16045627
- vapB40 (Antitoxin VapB40): enables, IPI with UniProtKB:P9WII3 PMID:20876537
- prrB: enables, IPI with UniProtKB:P9WGK7 PMID:16472747
- pstS3 (Phosphate-binding protein PstS 3): enables, IPI with UniProtKB:P9WMU1 PMID:19496931
- Rv1463 (ABC transporter domain-containing protein): enables, IPI with UniProtKB:P9WFP7 PMID:16109955; enables, IPI with UniProtKB:P9WFP5 PMID:16109955; enables, IPI with UniProtKB:P9WFP7 PMID:16621837
- ptpA: enables, IPI with UniProtKB:P9WPI9 PMID:19366344; enables, IPI with UniProtKB:Q9H267 PMID:18474358
- cya: enables, IPI with UniProtKB:P9WQ35 PMID:12804785
- PE25 (PE-PGRS family protein PE25): enables, IPI with UniProtKB:Q79FE1 PMID:16690741; enables, IPI with UniProtKB:P9WHY3 PMID:32139546
- pknD: enables, IPI with UniProtKB:P9WI79 PMID:17242402
- cysK1: enables, IPI with UniProtKB:P9WP55 PMID:17567578; enables, IPI with UniProtKB:P95231 PMID:17567578
- murI: enables, IPI with UniProtKB:P9WG47 PMID:17020913
- esxA: enables, IPI with UniProtKB:P9WNK7 PMID:16844784; enables, IPI with UniProtKB:P9WNK5 PMID:16844784; enables, IPI with UniProtKB:P9WHW9 PMID:15060053
- mmaA1: enables, IPI with UniProtKB:P9WQD9 PMID:16213523; enables, IPI with UniProtKB:P9WNG5 PMID:16213523; enables, IPI with UniProtKB:P9WQD7 PMID:16213523
- ideR: enables, IPI with UniProtKB:P9WMH1 PMID:17029403
- esxS (ESAT-6-like protein EsxS): enables, IPI with UniProtKB:P9WNI9 PMID:15336430; enables, IPI with UniProtKB:P9WNK3 PMID:15336430
- Rv2280 (Uncharacterized FAD-linked oxidoreductase Rv2280): enables, IPI with UniProtKB:Q80XK6 PMID:29165646
- ispD: enables, IPI with UniProtKB:P9WKG9 PMID:18047786
- pheA: enables, IPI with UniProtKB:P9WIC3 PMID:15753077
- aroG: enables, IPI with UniProtKB:P9WIC1 PMID:19851019; enables, IPI with UniProtKB:P9WIC1 PMID:19556970
- ahcY: enables, IPI with UniProtKB:P10145 PMID:26829648
- Rv0688: enables, IPI with UniProtKB:P9WPP9 PMID:15863094; enables, IPI with UniProtKB:P9WNE7 PMID:15863094
- hisE: enables, IPI with UniProtKB:P9WMM9 PMID:18560150
- nrdE: enables, IPI with UniProtKB:P9WH71 PMID:9335290
- papA5: enables, IPI with UniProtKB:P9WJB5 PMID:19826007; enables, IPI with UniProtKB:P96291 PMID:15749014
- asd: enables, IPI with UniProtKB:P9WNX5 PMID:18323599
- Rv0601c: enables, IPI with UniProtKB:O07778 PMID:19246748
- mak (Maltokinase): enables, IPI with UniProtKB:Q80XK6 PMID:29165646
- serA: enables, IPI with UniProtKB:P10145 PMID:26829648
- pstS1: enables, IPI with UniProtKB:O00206 PMID:16622205; enables, IPI with UniProtKB:O60603 PMID:16622205
- blaI: enables, IPI with UniProtKB:P9WMJ5 PMID:19154333
- rplJ (Large ribosomal subunit protein uL10): enables, IPI with UniProtKB:P9WHE3 PMID:23045703
- Rv0637: enables, IPI with UniProtKB:P96927 PMID:17804795
- accA3: enables, IPI with UniProtKB:P9WQH5 PMID:17114269; enables, IPI with UniProtKB:P9WQH7 PMID:16385038
- ahpC: enables, IPI with UniProtKB:P9WQB5 PMID:15178486
- fbpA: enables, IPI with UniProtKB:O00602-PRO_0000009136 PMID:27141819; enables, IPI with UniProtKB:O75636 PMID:27141819; enables, IPI with UniProtKB:P11226-PRO_0000017401 PMID:27141819
- tuf (Elongation factor Tu): enables, IPI with UniProtKB:P9WGD3 PMID:15571069
- bkdB (3-methyl-2-oxobutanoate dehydrogenase subunit beta): enables, IPI with UniProtKB:P9WIS3 PMID:16045627
- rpsJ (Small ribosomal subunit protein uS10): enables, IPI with UniProtKB:P9WIV1 PMID:11170413
- rpoB (DNA-directed RNA polymerase subunit beta): enables, IPI with UniProtKB:P9WJG3 PMID:22904282; enables, IPI with UniProtKB:P9WJG3 PMID:24055315
- lysG: enables, IPI with UniProtKB:P9WMF5 PMID:20036253
- ddl: enables, IPI with UniProtKB:P9WP31 PMID:20956591
- Rv2074: enables, IPI with UniProtKB:P9WLL7 PMID:16880544
- ripA: enables, IPI with UniProtKB:P9WG29 PMID:17919286
- relK: enables, IPI with UniProtKB:P9WF25 PMID:19114484; enables, IPI with UniProtKB:O33347 PMID:20498855; enables, IPI with UniProtKB:O50462 PMID:20498855
- ftsQ (Cell division protein FtsQ): enables, IPI with UniProtKB:P9WNK5 PMID:16844784
- ahpD: enables, IPI with UniProtKB:P9WQB5 PMID:10766746; enables, IPI with UniProtKB:P9WQB7 PMID:15178486
- gyrB: enables, IPI with UniProtKB:P9WG47 PMID:11266418
- fabD: enables, IPI with UniProtKB:P9WNG3 PMID:16213523; enables, IPI with UniProtKB:P9WPB1 PMID:16213523; enables, IPI with UniProtKB:P9WQD7 PMID:16213523
- rimI: enables, IPI with UniProtKB:P9WHT7 PMID:27353550; enables, IPI with UniProtKB:P9WPE5 PMID:27353550
- garA: enables, IPI with UniProtKB:P9WI81 PMID:15978616; enables, IPI with UniProtKB:P9WI73 PMID:19019160; enables, IPI with UniProtKB:P9WIS5 PMID:19019160
- sigA: enables, IPI with UniProtKB:P9WF41 PMID:11880648
- pknA (Serine/threonine-protein kinase PknA): enables, IPI with UniProtKB:P9WJL5 PMID:18557704
- glgB: enables, IPI with UniProtKB:P9WF43 PMID:19121228
- carD (RNA polymerase-binding transcription factor CarD): enables, IPI with UniProtKB:P9WGY9 PMID:22904282; enables, IPI with UniProtKB:P9WGY9 PMID:24055315
- argJ (Arginine biosynthesis bifunctional protein ArgJ): enables, IPI with UniProtKB:P9WPZ3 PMID:19194014
- Rv1417 (Uncharacterized protein Rv1417): enables, IPI with UniProtKB:P9WIQ7 PMID:19159459; enables, IPI with UniProtKB:P9WLY1 PMID:19159459
- sigL (ECF RNA polymerase sigma factor SigL): enables, IPI with UniProtKB:P9WJ67 PMID:16199577
- pknF (Serine/threonine-protein kinase PknF): enables, IPI with UniProtKB:O65934 PMID:16040957; enables, IPI with UniProtKB:P9WMK1 PMID:20925060; enables, IPI with UniProtKB:P9WPE7 PMID:20925060
- ligD: enables, IPI with UniProtKB:P9WKD9 PMID:12215643
- bkdA (3-methyl-2-oxobutanoate dehydrogenase subunit alpha): enables, IPI with UniProtKB:P9WIS1 PMID:16045627
- nusB (Transcription antitermination protein NusB): enables, IPI with UniProtKB:P9WIV1 PMID:10881194; enables, IPI with UniProtKB:P9WH67 PMID:11170413
- rskA (Anti-sigma-K factor RskA): enables, IPI with UniProtKB:P9WGH7 PMID:17064366
- lprF (Putative diacylated glycolipid transporter LprF): enables, IPI with UniProtKB:P9WGL3 PMID:12581360
- ureG: enables, IPI with UniProtKB:P9WFE3 PMID:17309280
- rmlC: enables, IPI with UniProtKB:P9WH11 PMID:15103135
- espL (ESX-1 secretion-associated protein EspL): enables, IPI with UniProtKB:P9WJD5 PMID:30571761
- groEL2 (Chaperonin GroEL 2): enables, IPI with UniProtKB:P9WPE7 PMID:12198306; enables, IPI with UniProtKB:P9WI75 PMID:20925060
- rslA (Anti-sigma-L factor RslA): enables, IPI with UniProtKB:P9WGH5 PMID:16199577
- atsG: enables, IPI with UniProtKB:P10145 PMID:26829648
- mmaA3: enables, IPI with UniProtKB:P9WQD7 PMID:16213523; enables, IPI with UniProtKB:P9WQD9 PMID:16213523; enables, IPI with UniProtKB:O53579 PMID:16213523
- gdh (NAD-specific glutamate dehydrogenase): enables, IPI with UniProtKB:P9WJA9 PMID:19019160; enables, IPI with UniProtKB:P9WJA9 PMID:19318624
- gltB (Glutamate synthase [NADPH] large chain): enables, IPI with UniProtKB:P9WJA9 PMID:19318624
- sigB: enables, IPI with UniProtKB:P9WHJ5 PMID:23548911
- eccCa1 (ESX-1 secretion system protein EccCa1): enables, IPI with UniProtKB:P9WNB1 PMID:14557536
- eccA1: enables, IPI with UniProtKB:P9WJD7 PMID:19682254
- lysA: enables, IPI with UniProtKB:P9WIU7 PMID:12637582
- accD3 (Probable biotin-dependent acyl-coenzyme A carboxylase beta3 subunit): enables, IPI with UniProtKB:O53578 PMID:15632194
- lpdC: enables, IPI with UniProtKB:P9WHH9 PMID:11560483; enables, IPI with UniProtKB:P31146 PMID:17652161
- Rv1461: enables, IPI with UniProtKB:P9WFP5 PMID:16109955; enables, IPI with UniProtKB:P9WFP5 PMID:16621837; enables, IPI with UniProtKB:P9WFP7 PMID:16621837
- PPE41 (PPE family protein PPE41): enables, IPI with UniProtKB:Q7D756 PMID:16458305; enables, IPI with UniProtKB:I6X486 PMID:16690741; enables, IPI with UniProtKB:Q7D756 PMID:22733768
- whiB4: enables, IPI with UniProtKB:P9WF39 PMID:17302817
- Rv1747 (ABC transporter ATP-binding/permease protein Rv1747): enables, IPI with UniProtKB:P9WI75 PMID:16040957
- nrdB: enables, IPI with UniProtKB:P9WH69 PMID:19321420
- phoP (Possible two component system response transcriptional positive regulator PhoP): enables, IPI with UniProtKB:O06302 PMID:30962357; enables, IPI with UniProtKB:P9WMK3 PMID:30962357
- crgA (Cell division protein CrgA): enables, IPI with UniProtKB:P9WN95 (occurs in cell septum) PMID:21531798; enables, IPI with UniProtKB:P9WJF3 PMID:23002219
- ilvE: enables, IPI with UniProtKB:P9WQ75 PMID:19923721
- PPE68 (PPE family immunomodulator PPE68): enables, IPI with UniProtKB:P9WNK3 PMID:15060053; enables, IPI with UniProtKB:P9WNK7 PMID:15060053; enables, IPI with UniProtKB:P9WNK5 PMID:15060053
- csoR: enables, IPI with UniProtKB:P9WP49 PMID:17143269
- PE_PGRS33: enables, IPI with UniProtKB:O60603 PMID:17095513
- Rv0635: enables, IPI with UniProtKB:P96927 PMID:17804795
- fhaA (FHA domain-containing protein FhaA): enables, IPI with UniProtKB:P9WI81 PMID:22000520
- mazE9 (Antitoxin MazE9): enables, IPI with UniProtKB:P9WII3 PMID:20876537
- Rv2240c (Uncharacterized protein Rv2240c): enables, IPI with UniProtKB:P9WNK5 PMID:16844784
- relJ (Antitoxin RelJ): enables, IPI with UniProtKB:P9WF09 PMID:19114484; enables, IPI with UniProtKB:P9WF09 PMID:23523424; enables, IPI with UniProtKB:I6Y1Q2 PMID:24725376
- mntR (Manganese-dependent transcriptional repressor MntR): enables, IPI with UniProtKB:P9WF09 PMID:24725376; enables, IPI with UniProtKB:P9WF25 PMID:24725376
- ssb (Single-stranded DNA-binding protein): enables, IPI with UniProtKB:P9WMR3 PMID:24387047
- dnaB: enables, IPI with UniProtKB:P9WNW3 PMID:19961412; enables, IPI with UniProtKB:P9WGD5 PMID:24387047
- htdZ: enables, IPI with UniProtKB:P9WNP3 PMID:16963641
- kasB: enables, IPI with UniProtKB:P9WNG5 PMID:16213523; enables, IPI with UniProtKB:P9WPB1 PMID:16213523; enables, IPI with UniProtKB:P9WNG3 PMID:15554959
- PPE51: enables, IPI with UniProtKB:Q79FK4 PMID:32139546; enables, IPI with UniProtKB:I6X486 PMID:32139546
- sodB: enables, IPI with UniProtKB:P9WGE7 PMID:7877174
- Rv3230c: enables, IPI with UniProtKB:P9WNZ3 PMID:19760663; enables, IPI with UniProtKB:P9WNZ3 PMID:17087501
- ptkA (Tyrosine-protein kinase PtkA): enables, IPI with UniProtKB:P9WIA1 PMID:19366344
- dapC (Probable N-succinyldiaminopimelate aminotransferase DapC): enables, IPI with UniProtKB:P9WPZ5 PMID:17292400
- pptT: enables, IPI with UniProtKB:P9WQ63 PMID:9831524
- rbpA: enables, IPI with UniProtKB:P9WGI5 PMID:23548911
- erp: enables, IPI with UniProtKB:P9WLY1 PMID:19159459; enables, IPI with UniProtKB:O06197 PMID:19159459
- Rv1264: enables, IPI with UniProtKB:P9WMU9 PMID:11839758
- PE35 (PE family immunomodulator PE35): enables, IPI with UniProtKB:P9WHW9 PMID:24467650
- sigK (ECF RNA polymerase sigma factor SigK): enables, IPI with UniProtKB:P9WGX5 PMID:17064366
- kdpE (Transcriptional regulatory protein KdpE): enables, IPI with UniProtKB:P9WGL3 PMID:12581360
- mmaA2: enables, IPI with UniProtKB:P9WNG5 PMID:16213523; enables, IPI with UniProtKB:P9WQD7 PMID:16213523; enables, IPI with UniProtKB:P9WQD9 PMID:16213523
- hsaD: enables, IPI with UniProtKB:P9WNH5 PMID:18097091
- whiB3: enables, IPI with UniProtKB:P9WGI1 PMID:11880648
- rodA (Peptidoglycan glycosyltransferase RodA): enables, IPI with UniProtKB:P9WN95 PMID:12101218; enables, IPI with UniProtKB:P9WN95 PMID:16040206
- wag22 (WAG22 antigen): enables, IPI with UniProtKB:P02751 PMID:10627046
- esxB: enables, IPI with UniProtKB:P9WNA1 PMID:16844784; enables, IPI with UniProtKB:P9WPC3 PMID:16844784; enables, IPI with UniProtKB:P9WLG7 PMID:16844784
- hisG: enables, IPI with UniProtKB:P9WMN1 PMID:12511575
- secA1: enables, IPI with UniProtKB:P9WGP5 PMID:12606717
- Rv1885c: enables, IPI with UniProtKB:P9WIB9 PMID:17146044; enables, IPI with UniProtKB:P9WIB9 PMID:15737998
- pafC (Protein PafC): enables, IPI with UniProtKB:P9WIM1 PMID:17277063
- pknJ: enables, IPI with UniProtKB:P9WI67 PMID:20520732; enables, IPI with UniProtKB:P9WI67 PMID:20185505
- tsaD (tRNA N6-adenosine threonylcarbamoyltransferase): enables, IPI with UniProtKB:I6YG32 PMID:27353550
- adoK: enables, IPI with UniProtKB:P9WID5 PMID:16511094; enables, IPI with UniProtKB:P9WID5 PMID:14594827
- nrdF2 (Ribonucleoside-diphosphate reductase subunit beta nrdF2): enables, IPI with UniProtKB:P9WH75 PMID:9335290
- mabA: enables, IPI with UniProtKB:P9WGT3 PMID:17059223
- hupB: enables, IPI with UniProtKB:P01024 PMID:12438350
- Rv1462 (Iron-sulfur cluster assembly SufBD family protein Rv1462): enables, IPI with UniProtKB:P9WFP7 PMID:16109955; enables, IPI with UniProtKB:P9WFP7 PMID:16621837; enables, IPI with UniProtKB:O53154 PMID:16109955
- sepF (Cell division protein SepF): enables, IPI with UniProtKB:P9WN95 PMID:37250168
- zur: enables, IPI with UniProtKB:P9WN85 PMID:17213192
- acpM: enables, IPI with UniProtKB:P9WQF1 PMID:16487939
- Rv1904: enables, IPI with UniProtKB:P9WGX7 PMID:16263329; enables, IPI with UniProtKB:P9WGE3 PMID:16263329; enables, IPI with UniProtKB:P9WGI3 PMID:16263329
- vapC20: enables, IPI with UniProtKB:P9WJ45 PMID:19016878
- cysM: enables, IPI with UniProtKB:P9WP53 PMID:18799456
- leuB: enables, IPI with UniProtKB:P9WKK9 PMID:15663922
- whiB1: enables, IPI with UniProtKB:P9WF43 PMID:17157031; enables, IPI with UniProtKB:P9WN45 PMID:19121228
- ftsZ: enables, IPI with UniProtKB:P9WPB9 PMID:20625433; enables, IPI with UniProtKB:P9WN99 PMID:12101218; enables, IPI with UniProtKB:P9WN99 PMID:16040206
- vapB20 (Antitoxin VapB20): enables, IPI with UniProtKB:P95004 PMID:19016878
- sigE: enables, IPI with UniProtKB:L0T905 PMID:20025669
- ppk2: enables, IPI with UniProtKB:P9WJH7 PMID:19843229
- ilvD: enables, IPI with UniProtKB:P9WKJ5 PMID:20864475
- pafB (Protein PafB): enables, IPI with UniProtKB:P9WIL9 PMID:17277063
- relF (Antitoxin RelF): enables, IPI with UniProtKB:P9WF09 PMID:20498855
- espA (ESX-1 secretion-associated protein EspA): enables, IPI with UniProtKB:P9WJE1 PMID:20585630
- wag31 (Cell wall synthesis protein Wag31): enables, IPI with UniProtKB:P9WGT7 PMID:19496931
- esxR (ESAT-6-like protein EsxR): enables, IPI with UniProtKB:O53692 PMID:15336430; enables, IPI with UniProtKB:Q6MX18 PMID:15336430
- mku: enables, IPI with UniProtKB:P9WNV3 PMID:12215643; enables, IPI with UniProtKB:P9WMQ1 PMID:17376770
- uvrD1: enables, IPI with UniProtKB:P9WHJ3 PMID:20455546; enables, IPI with UniProtKB:P9WKD9 PMID:17376770
- PE19 (PE domain-containing protein): enables, IPI with UniProtKB:P9WHY3 PMID:32139546
- fhaB (FHA domain-containing protein FhaB): enables, IPI with UniProtKB:P9WI81 PMID:19826007; enables, IPI with UniProtKB:P9WIN5 PMID:19826007
- murD (UDP-N-acetylmuramoylalanine--D-glutamate ligase): enables, IPI with UniProtKB:P9WI83 PMID:18557704
- mbtL: enables, IPI with UniProtKB:P9WQF3 PMID:16487939; enables, IPI with UniProtKB:P9WNG5 PMID:16487939
- uvrA (UvrABC system protein A): enables, IPI with UniProtKB:P9WHJ3 PMID:20455546
- fabH: enables, IPI with UniProtKB:P9WNG5 PMID:16213523; enables, IPI with UniProtKB:P9WQD9 PMID:15554959; enables, IPI with UniProtKB:P9WQD7 PMID:15554959
- mtr: enables, IPI with UniProtKB:P9WHH3 PMID:10512639
- rshA (Anti-sigma factor RshA): enables, IPI with UniProtKB:P9WGH9 PMID:10200974; enables, IPI with UniProtKB:P9WGH9 PMID:16298337
- cyp51: enables, IPI with UniProtKB:P95034 PMID:15863094
- rsbW: enables, IPI with UniProtKB:P9WGI3 PMID:16263329; enables, IPI with UniProtKB:P9WLZ7 PMID:16263329; enables, IPI with UniProtKB:P9WGX7 PMID:16263329
- tpiA (Triosephosphate isomerase): enables, IPI with UniProtKB:P9WG43 PMID:16978361
- mmaA4: enables, IPI with UniProtKB:P9WQD7 PMID:16213523; enables, IPI with UniProtKB:P9WQD9 PMID:16213523; enables, IPI with UniProtKB:P9WNG5 PMID:16213523
- cwsA (Cell wall synthesis protein CwsA): enables, IPI with UniProtKB:P9WP57 PMID:23002219
- glcB: enables, IPI with UniProtKB:P9WK17 PMID:20306314
- ftsE: enables, IPI with UniProtKB:P9WG19 PMID:16416128
- cpnT: enables, IPI with UniProtKB:O05443 PMID:26237511
- ftsX (Cell division protein FtsX): enables, IPI with UniProtKB:O05779 PMID:16416128
- csd (Probable cysteine desulfurase): enables, IPI with UniProtKB:P9WFP7 PMID:16621837
- dnaA: enables, IPI with UniProtKB:P9WMR3 PMID:19961412
- clpP2 (ATP-dependent Clp protease proteolytic subunit 2): enables, IPI with UniProtKB:P9WNK5 PMID:16844784
- crp: enables, IPI with UniProtKB:P9WMH3 PMID:17702648
- trxB: enables, IPI with UniProtKB:P9WHH1 PMID:16301794
- gyrA: enables, IPI with UniProtKB:P9WG45 PMID:11266418; enables, IPI with UniProtKB:P9WPW9 PMID:17020913
- groES: enables, IPI with UniProtKB:I6YG32 PMID:27353550
- tcrX (Probable transcriptional regulatory protein TcrX): enables, IPI with UniProtKB:O69729 PMID:19962420
- rsfA: enables, IPI with UniProtKB:P9WLZ7 PMID:16263329; enables, IPI with UniProtKB:P9WGX7 PMID:16263329; enables, IPI with UniProtKB:P9WGX7 PMID:19130906
- Rv0178 (Probable conserved Mce associated membrane protein): enables, IPI with UniProtKB:Q80XK6 PMID:29165646
- dop: enables, IPI with UniProtKB:P9WHN5 PMID:19448618
- clpC1: enables, IPI with UniProtKB:P9WPC9 PMID:16844784; enables, IPI with UniProtKB:P9WNK5 PMID:16844784; enables, IPI with UniProtKB:L0T905 PMID:20025669
- smpB (SsrA-binding protein): enables, IPI with UniProtKB:P9WNN1 PMID:15571069
- pknB: enables, IPI with UniProtKB:P9WJA9 PMID:15978616; enables, IPI with UniProtKB:P9WJB5 PMID:19826007; enables, IPI with UniProtKB:L0T905 PMID:20025669
- rsfB: enables, IPI with UniProtKB:P9WGX7 PMID:16263329; enables, IPI with UniProtKB:P71937 PMID:16263329
- espB: enables, IPI with UniProtKB:P9WJC1 PMID:17676952
- leuA: enables, IPI with UniProtKB:P9WQB3 PMID:15159544
- icd-1: enables, IPI with UniProtKB:P9WKL1 PMID:16194279
- sigF: enables, IPI with UniProtKB:P9WGX7 PMID:16263329; enables, IPI with UniProtKB:P9WLZ7 PMID:16263329; enables, IPI with UniProtKB:P9WGI3 PMID:16263329
- Rv3902c (Immunity factor for TNT): enables, IPI with UniProtKB:O05442 PMID:26237511
- vapB27 (Antitoxin VapB27): enables, IPI with UniProtKB:P9WII3 PMID:20876537
- coaA: enables, IPI with UniProtKB:P9WPA7 PMID:16699190
- lprJ (Putative lipoprotein LprJ): enables, IPI with UniProtKB:P9WGL3 PMID:12581360
- cysE: enables, IPI with UniProtKB:P9WP55 PMID:17567578
- rplL (Large ribosomal subunit protein bL12): enables, IPI with UniProtKB:P9WHE7 PMID:23045703
- fadD13: enables, IPI with UniProtKB:P9WQ37 PMID:20027301
- glbN: enables, IPI with UniProtKB:P9WN25 PMID:10500158
- esxH (ESAT-6-like protein EsxH): enables, IPI with UniProtKB:P9WHW9 PMID:15060053; enables, IPI with UniProtKB:O53692 PMID:14638811; enables, IPI with UniProtKB:O53692 PMID:15060053
- ethR (HTH-type transcriptional regulator EthR): enables, IPI with UniProtKB:P9WMC1 PMID:15236969
- fdxA (Ferredoxin): enables, IPI with UniProtKB:P95034 PMID:15863094

protein dimerization activity (molecular function, GO:0046983)
- glyQS: enables, IDA PMID:17544401; enables, IDA PMID:17545306; enables, ISS PMID:17545306

protein disulfide isomerase activity (molecular function, GO:0003756)
- mpt53: NOT enables, IDA PMID:10089161

protein folding chaperone (molecular function, GO:0044183)
- hspX: enables, IDA PMID:8636160; enables, IDA PMID:8755875; enables, IDA PMID:10210195
- Rv0991c (Putative regulatory protein FmdB zinc ribbon domain-containing protein): enables, EXP PMID:32843553; enables, IMP PMID:32843553
- clpC1: enables, IMP PMID:19016865

protein heterodimerization activity (molecular function, GO:0046982)
- PE25: enables, IDA PMID:16690741; enables, IDA PMID:25155747

protein histidine kinase activity (molecular function, GO:0004673)
- pdtaS: enables, EXP PMID:33772870
- kdpD: enables, EXP PMID:24667597
- prrB: enables, EXP PMID:29101285; enables, EXP PMID:14702417
- devS: enables, EXP PMID:15033981
- dosT: enables, IDA PMID:15135056; enables, EXP PMID:15033981
- senX3: enables, ISS
- narS (Sensor histidine kinase NarS): enables, EXP PMID:25659431
- trcS: enables, EXP PMID:10089160

protein homodimerization activity (molecular function, GO:0042803)
- Rv1155: enables, IPI with UniProtKB:O06553 PMID:15620716; enables, IPI with UniProtKB:O06553 PMID:16239726; enables, IDA PMID:25644473
- tcrY: enables, IPI with UniProtKB:O69729 PMID:19962420
- ephA: enables, ISS
- birA: enables, IDA PMID:20169168
- Rv1692: enables, IDA PMID:23801751
- phoU1 (Phosphate-specific transport system accessory protein PhoU homolog 1): enables, ISS
- esxA: enables, IPI with UniProtKB:P9WNK7 PMID:16844784
- Rv3404c: enables, IDA PMID:28665588
- pheA: enables, IDA PMID:15753077
- lipJ: enables, IPI with UniProtKB:O07732 PMID:15678099
- Rv0601c: enables, IPI with UniProtKB:O07777 PMID:19246748
- Rv2074: enables, IDA PMID:27364382
- Rv2067c: enables, IDA PMID:38129415
- ephB: enables, ISS
- mcr: enables, IPI with UniProtKB:O06543 PMID:15632186
- phoU2 (Phosphate-specific transport system accessory protein PhoU homolog 2): enables, ISS
- glyA2: enables, IPI with UniProtKB:P9WGI7 PMID:12913008
- sugC: enables, IDA PMID:32092417
- gpgS: enables, IPI with UniProtKB:P9WMW9 PMID:19052364
- argA: enables, IPI with UniProtKB:O33289 PMID:15838030
- gpm2: enables, IPI with UniProtKB:Q6MWZ7 PMID:16672613
- Rv1647: enables, IPI with UniProtKB:P94982 PMID:15500449
- kstR: enables, IPI with UniProtKB:P96856 PMID:17635188
- Rv1264: enables, IDA PMID:11839758
- tmk: enables, IPI with UniProtKB:P9WKE1 PMID:11369858
- zur: enables, IPI with UniProtKB:P9WN85 PMID:17213192
- mku: enables, IPI with UniProtKB:P9WKD9 PMID:12215643
- stf0: enables, IPI with UniProtKB:O53699 PMID:15258569
- glcB: enables, IDA PMID:16877713
- icd-2: enables, IPI with UniProtKB:O53611 PMID:16194279
- clpC1: enables, IPI with UniProtKB:P9WPC9 PMID:16844784
- glyA1: enables, IPI with UniProtKB:P9WGI9 PMID:12913008
- pdxH: enables, IDA PMID:22110704
- cysK2: enables, IDA PMID:25022854

protein kinase activity (molecular function, GO:0004672)
- pdtaS: enables, IDA PMID:16026786
- pknE: enables, IDA PMID:16873379; enables, IDA PMID:17411339
- Rv0600c: enables, IDA PMID:17434492
- pknD: enables, IDA PMID:16873379; enables, IDA PMID:9119030; enables, IDA PMID:15987910
- Rv0601c: enables, IDA PMID:17434492
- devS: enables, IDA PMID:17600145
- pknF: enables, IDA PMID:16873379; enables, IDA PMID:15135525; enables, IDA PMID:15987910
- dosT: enables, IDA PMID:17600145
- pknK: enables, IDA PMID:19251699
- pknL (Serine/threonine-protein kinase PknL): enables, IDA PMID:19457863
- pknI: enables, IDA PMID:15177288; enables, IDA PMID:16256441
- pknH (Serine/threonine-protein kinase PknH): enables, IDA PMID:16873379; enables, IDA PMID:17286964; enables, IDA PMID:17999640
- trcS: enables, IDA PMID:10089160
- pknB: enables, IDA PMID:16873379; enables, IDA PMID:15978616; enables, IDA PMID:15987910

protein methyltransferase activity (molecular function, GO:0008276)
- egtD: enables, ISS

protein propionyltransferase activity (molecular function, GO:0061920)
- Rv2170 (GCN5-like protein acetyltransferase Rv2170): enables, EXP PMID:28250431

protein serine kinase activity (molecular function, GO:0106310)
- Rv1364c: enables, EXP PMID:19700407; enables, EXP PMID:30642988
- pknD: enables, EXP PMID:30642988; enables, EXP PMID:17242402; enables, EXP PMID:17411339
- pknI: enables, EXP PMID:16256441; enables, EXP PMID:15177288

protein serine/threonine kinase activity (molecular function, GO:0004674)
- pknE: enables, IDA PMID:12927792; enables, IDA PMID:15978616
- pknG: enables, IDA PMID:11496007; enables, IDA (has input UniProtKB:P9WI73) PMID:19447903; enables, IDA (has input UniProtKB:P9WJA9) PMID:19019160
- pknD: enables, IDA PMID:15978616
- pknA: enables, IDA PMID:19074144; enables, IDA PMID:16873379; enables, IDA PMID:11856348
- pknF: enables, IDA PMID:11496007; enables, IDA PMID:15978616; enables, IDA PMID:19074144
- pknK: enables, IDA PMID:19251699
- pknL: enables, IDA PMID:18276158; enables, IDA (has input UniProtKB:O53509) PMID:18175374
- pknJ: enables, IDA PMID:20185505; enables, IDA PMID:20520732
- pknH: enables, IDA PMID:14690440; enables, IDA PMID:15043876
- pknB: enables, IDA PMID:10531215; enables, IDA PMID:15985609; enables, IDA PMID:18685700
